N-acetylglucosamine 6-O-sulfotransferase activity
Sus scrofa, Gene Ontology annotations

Catalysis of the reaction: 3'-phosphoadenosine 5'-phosphosulfate + N-acetyl-D-glucosamine = adenosine 3',5'-bisphosphate + N-acetyl-D-glucosamine 6-sulfate.

Identifier: GO:0001517
Synonyms: N-acetylglucosamine 6-O-sulphotransferase activity
Parent terms: is a sulfotransferase activity
Aspect: molecular function
Evidence codes: IBA biological aspect of ancestor; IEA electronic annotation

Genes annotated directly (2):
- CHST1 (carbohydrate sulfotransferase 1): enables, IBA
- CHST3 (carbohydrate sulfotransferase 3): enables, IBA

Genes annotated directly: enables, IBA; IEA (4):
CHST2, CHST4, CHST7, LOC100522551
